Transcription factor: PROX1 (prospero homeobox 1)
Species: Homo sapiens
Database: ChEA3 tissue library, other lower GI
Content: genes co-expressed with the factor in samples of this tissue

Co-expressed genes (300):
GPRIN3, RPS6KA3, MBNL3, RAPGEF5, EEIG2, RELN, USP38, BCL11B, COBLL1, SGMS1, MPP7, NR5A2, PLOD2, C1GALT1, LCOR, CAMK2D, LBR, EDEM3, VPS13A, EML4, CPEB4, ROCK2, PLXDC2, TEK, ZC3H12C,
MGAT4A, CYRIB, HECA, BACH1, SPTBN1, ADD3, SLC12A2, FAM135A, ATP11B, KIF5B, PPP1R15B, UGT8, LRPPRC, NR3C1, ATP8A1, ARFGEF2, LIN7C, AGFG1, ERBIN, PDE3A, PANK3, CPD, NT5C3A, GALNT1, TGFBR1,
SLC35D1, BMP2K, GFPT1, PLD1, AOAH, ZNF189, GAB1, SACK1B, DENND4C, UBR2, PCGF5, VCPIP1, MAGI3, RMND5A, IPMK, KLF3, ST8SIA4, TTC39B, CNOT6L, ARHGAP12, FOXN2, PGAP1, CAB39, NEK7, CDK17,
RAP2A, LMBRD2, PCNX1, PLCXD2, SEC24A, TM9SF2, C5, FEM1B, CRYBG1, GLCE, AHR, APAF1, DNAJC3, PIK3CG, ARHGAP18, STEAP2, LPP, CAMK4, SOX6, SELENOI, DOP1A, MAN1A1, CTNNB1, GRK3, PRR5L,
GLS, SH3BGRL2, CLCN3, STX7, GCNT1, PICALM, CD302, APOL6, DOCK10, ANO6, PGM2, USP12, CASK, SAMD5, YPEL2, IKZF1, SKIL, GIMAP8, MRC1, PIK3CB, DENND11, TRAPPC8, RAP1B, WASHC4, LNPEP,
PAG1, ERAP1, ARL5A, KDR, N4BP2, SLC35F5, NANOGP4, ATP8B1, USP24, DENND5B, ABCB10, BIVM-ERCC5, KITLG, NFKBIZ, APC, KDM7A, CCNG1, TBL1XR1, SNX2, DMXL2, DACH1, JAK2, VAPA, PLSCR1, HYCC1,
VPS35, FAT1, BRWD3, DDX60, ATE1, SULT1B1, CCND2, MAN2A1, CYP51A1, CDKN1B, DMXL1, LY75, SPAST, FCHSD2, STK38L, ARHGEF6, PDLIM5, POF1B, PDE1C, RP11-407N17.3, PRELID2, ARL5B, FZD5, NECTIN3, ATP10B,
ELOVL7, TMOD2, ITPRID2, OPA1, RRAS2, GNA13, RGS18, SP1, LTA4H, SCYL2, ITGA1, OTULIN, FLT1, MBNL1, CYTIP, SERINC1, GPR34, LCORL, PRKCB, TDRD7, SMCHD1, SH3GLB1, ARFGEF3, MACIR, TMEM38B,
NFATC2, ATL2, SNX13, ACAP2, CLTC, RAB8B, CPS1, CCDC68, GVINP1, GALC, CLINT1, STRN, P2RY13, CAND1, PPP4R3A, TBC1D12, KBTBD2, ZBTB34, SEL1L, STAG2, AFF1, MARCHF1, DOCK2, SLMAP, CD163L1,
PKN2, WAPL, MAPK14, SUCO, RAPGEF6, RAVER2, AP5M1, ACVR1C, NDFIP2, HTR7, PDE3B, UGCG, IGF2BP3, RAPGEF2, AGPS, CD164, ALS2, VAV3, SESN1, LPGAT1, DTX3L, ZNF91, CHRM3, YES1, LY75-CD302,
PTBP3, BLTP3B, CD2AP, CD47, PARP15, TOMM70, UBR1, B3GNT5, PJA2, ARHGAP5, BCL2, PUM2, CARMIL1, ELF1, DYRK2, SNX18, SSH2, CILK1, NADK2, HIPK1, ARFGEF1, NCKAP1, SEC23A, DYRK1A, SLC2A13,
FGD6, CEMIP2, BCL2L11, NCOA4, CREBL2, CMKLR1, TRPM7, DENND1B, GIMAP4, ATP13A3, RAB3C, BEND4, MACC1, NFE2L3, IBTK, USP15, GIPC2, ITPR1, SEMA6D, PRKACB, ADGRG7, GOLGA4, TENT5C, PRR14L, SPRY2
